Organism: Macaca mulatta
Source: Gene Ontology annotations
Aspect: biological process
Evidence codes: IEA electronic annotation

Genes annotated directly (1):
- AQP8 (aquaporin 8): involved in, IEA

Further genes annotated to more specific terms (12):
AQP10, AQP3, AQP5, AQP7, AQP9, O77608, RHAG, RHBG, RHCG, SLC14A1, SLC14A2, UPK3A

GO term: one-carbon compound transport
The directed movement of one-carbon compounds into, out of or within a cell, or between cells, by means of some agent such as a transporter or pore.
Identifier: GO:0019755
Synonyms: one carbon compound transport
Parent terms: is a transport
Child terms with annotated genes: carbon dioxide transport (5); urea transport (7); methylammonium transport (2)
